Organism: Mus musculus
Source: Mouse Genome Informatics, Mammalian Phenotype annotations of single-gene genotypes

Genes whose perturbation gives this phenotype (18):
- 1700010I14Rik (RIKEN cDNA 1700010I14 gene): 1700010I14Rik<em1Osb>/1700010I14Rik<em1Osb> PMID:36598146
- Acrbp (proacrosin binding protein): Acrbp<tm1Tba>/Acrbp<tm1Tba> PMID:27303034
- Akap3 (A kinase anchor protein 3): Akap3<em1Hqi>/Akap3<em1Hqi> PMID:31969357
- Akap4 (A kinase anchor protein 4): Akap4<tm1Eddy>/Y PMID:12167408; Akap4<em1Hqi>/Y PMID:31969357
- Atp1a4 (ATPase, Na+/K+ transporting, alpha 4 polypeptide): Atp1a4<tm1Blac>/Atp1a4<tm1Blac> PMID:23229519
- Capstert (catsper channel auxiliary subunit tau): C2cd6<tm1Jw>/C2cd6<tm1Jw> PMID:34919125
- Catsperd (cation channel sperm associated auxiliary subunit delta): Catsperd<tm1.1Clph>/Catsperd<tm1.1Clph> PMID:21224844
- Catsperq (catsper channel auxiliary subunit theta): Tmem249<em1Osb>/Tmem249<em1Osb> PMID:36993167
- Catsperz (cation channel sperm associated auxiliary subunit zeta): Catsperz<tm1(KOMP)Mbp>/Catsperz<tm1(KOMP)Mbp> PMID:28226241
- Cfap157 (cilia and flagella associated protein 157): Cfap157<tm1d(EUCOMM)Hmgu>/Cfap157<tm1d(EUCOMM)Hmgu> PMID:27965440; Cfap157<tm1b(EUCOMM)Hmgu>/Cfap157<tm1b(EUCOMM)Hmgu> PMID:27965440
- Cfap45 (cilia and flagella associated protein 45): Cfap45<em1Hmd>/Cfap45<em1Hmd> PMID:33139725
- Fam170a (family with sequence similarity 170, member A): Fam170a<em1Osb>/Fam170a<em1Osb> PMID:32588889
- Pcsk4 (proprotein convertase subtilisin/kexin type 4): Pcsk4<tm1Mbi>/Pcsk4<tm1Mbi> PMID:9192653
- Ppp3cc (protein phosphatase 3, catalytic subunit, gamma isoform): Ppp3cc<tm1.1Osb>/Ppp3cc<tm1.1Osb> PMID:26429887
- Ppp3r2 (protein phosphatase 3, regulatory subunit B, alpha isoform (calcineurin B, type II)): Ppp3r2<em1Osb>/Ppp3r2<em1Osb> PMID:26429887
- Prss50 (serine protease 50): Prss50<em1Cajj>/Prss50<em1Cajj> PMID:33913480
- Rnf133 (ring finger protein 133): Rnf133<em1Zuk>/Rnf133<em1Zuk> PMID:35831855
- Tsnaxip1 (translin-associated factor X (Tsnax) interacting protein 1): Tsnaxip1<em1Osb>/Tsnaxip1<em1Osb> PMID:36598146

Phenotype: decreased hyperactivated sperm motility
loss or reduction of the hyperactivated type of sperm mobility, impairing the ability of sperm to reach the site of fertilization and to penetrate the oocyte vestments; a block in hyperactivated motility may also impair the ability of a sperm to fertilize an oocyte in vitro
Identifier: MP:0009282
Synonyms: impaired hyperactivated sperm motility; reduced hyperactivated sperm motility
Parent terms: is a asthenozoospermia; is a abnormal hyperactivated sperm motility
